Disease: benign neonatal seizures
Species: Danio rerio
Database: Alliance of Genome Resources disease annotations
Description: A neonatal period electroclinical syndrome that is characterized by tonic-clonic seizures in newborns occurring within the first seven days of life and ceasing within the first 15 weeks of life and has material basis in autosomal dominant inheritance of voltage-gated potassium channels or a chromosomal inversion.
Identifier: DOID:14264
Synonyms: benign neonatal convulsion; benign neonatal convulsions; Benign Neonatal Epilepsies; benign neonatal epilepsy; Benign Neonatal-Infantile Epilepsies; Benign Neonatal-Infantile Epilepsy
Parent terms: is a neonatal period electroclinical syndrome; is a Infant, Newborn, Diseases
Evidence codes: IEA electronic annotation

Associated genes (3):
- atp1a2a (ATPase Na+/K+ transporting subunit alpha 2a): implicated via orthology, IEA based on ATP1A2 (Hsa)
- kcnq2a (potassium voltage-gated channel subfamily Q member 2a): implicated via orthology, IEA based on KCNQ2 (Hsa), Kcnq2 (Mmu)
- kcnq3 (potassium voltage-gated channel subfamily Q member 3): implicated via orthology, IEA based on KCNQ3 (Hsa), Kcnq3 (Mmu)
